Gene list: LSS
Species: Homo sapiens
Database: Harmonizome dataset Pathway Commons Protein-Protein Interactions
Description: lanosterol synthase (2,3-oxidosqualene-lanosterol cyclase). The protein encoded by this gene catalyzes the conversion of (S)-2,3 oxidosqualene to lanosterol. The encoded protein is a member of the terpene cyclase/mutase family and catalyzes the first step in the biosynthesis of cholesterol, steroid hormones, and vitamin D. Alternative splicing results in multiple transcript variants encoding different isoforms.[provided by RefSeq, Feb 2009] (NCBI Entrez Gene Database, 4047)
Link: http://www.ncbi.nlm.nih.gov/gene/4047
Set type: interacting protein
Association: protein-protein associations from low-throughput or high-throughput protein-protein interaction data
Measurement: association by data aggregation

Genes (6):
- ATP4A (ATPase H+/K+ transporting subunit alpha)
- NEDD8 (NEDD8 ubiquitin like modifier)
- NR4A1 (nuclear receptor subfamily 4 group A member 1)
- NRF1 (nuclear respiratory factor 1)
- SUMO1 (small ubiquitin like modifier 1)
- UBC (ubiquitin C)
